SF268
Homo sapiens, Harmonizome dataset DepMap CRISPR Gene Dependency

Link: https://depmap.org/portal/cell_line/ACH-000655
Set type: cell line
Association: gene-cell line associations by sensitivity of cell line to gene knockdown
Measurement: relative cell proliferation

Genes (239):
KLF9, LATS2, FBXO46, DDX19B, NPTX2, ALKBH5, EPB41L2, SLC4A1, KRT6C, LCE2D, ZFP30, CXCL13, KRTAP19-2, VSX2, OR4K5, MUCL1, XAF1, SLC25A37, SAR1A, OR4M1, TMEM37, RCAN2, CENPU, LCE3B, TMPRSS15,
TAL2, HTR2A, ZNF439, PRR9, NF2, RNASE1, VWA3B, HS3ST3A1, KRT74, BECN1, OR9G4, PUSL1, ZNF77, HUNK, CABS1, GSN, OR4A5, ZNF850, YIF1B, HS2ST1, SPRING1, PLA2G3, PSTPIP1, HCRTR1, GRIK3,
ZPLD1, ARRDC4, ZNF550, RHBDF2, CALM2, LEO1, C1QTNF9, RALGAPB, CCL23, KRT15, REG3G, OR6S1, FBXW10, ANKRD18A, CDRT15, C21orf91, SPAG17, MT1M, ASS1, OR5H14, CCL21, NR6A1, FIZ1, SLC35A4, WDFY4,
ADIRF, LCE3D, KIAA1671, GIMAP6, ENHO, MPRIP, ZNF578, CHMP1A, PTOV1, GLI2, KPRP, GFOD2, TEF, ATF6, EMC2, GRXCR2, PCDHGC5, SLC33A1, SURF4, EPCAM, IL36A, DRD5, GBP6, CCL11, OR4C12,
CRH, HSD3B2, AP2B1, TXNIP, SDCCAG8, CD160, PALB2, ANAPC13, PPIG, KRTAP19-7, GOLT1B, OR52B2, CCL19, G6PD, TLCD3B, TMPRSS12, RAB9A, KDSR, EVPLL, BTG3, OR1L8, ITGA2B, KRTAP4-4, UGT2B17, RERE,
FAM229B, KRTAP16-1, TRAPPC2L, TPM2, UNC13C, MAPK8, TAF9B, ACSM2B, SMR3A, CREB5, SAXO4, SRPK2, C5AR2, FAM171A2, GZMB, KLK2, UBB, SPOP, FEM1A, PRELID2, KRT77, DMAC2, SYNC, GYPC, TMEM88,
PPIAL4G, PLEKHN1, HPS1, CPPED1, PLPPR5, TRIR, ZNF573, RETSAT, KRT14, MST1R, NTHL1, LCE3C, DSCC1, SREBF1, TMEM119, CEP85, FAHD2B, CNTN1, ANK1, OR51A4, CD2BP2, SLC22A9, NKX2-4, SLC7A7, USF2,
POLE3, SOWAHC, DDX19A, KRTAP9-9, LIPJ, ACSM6, OR9K2, RAB2A, BRCA1, COMMD1, FANCD2, ZNF257, DHRS2, FLCN, WSB2, TMSB4X, CMSS1, SLC6A11, CDIN1, LILRA1, SLIRP, UNC45B, KLHL34, SLC8A1, CWC25,
C6orf52, LENG8, TMBIM6, RPGRIP1, POLE4, UVRAG, FSCB, RBM27, SPMIP9, HDAC9, HSD3B1, SPANXN5, ZNF208, ABCC11, OR13C3, OR8K5, CENPP, PTP4A3, CREG2, GUCY2D, POTEM, DNAJC22, GABRQ, KRTAP9-8, MCPH1,
GOT1, ADCK2, PROKR1, ACSL3, ETV3L, CNN2, DGKI, NBN, PLOD2, SIX5, KRTAP19-1, GRB10, PER1, DEFB119
